# retrograde axonal transport (GO:0008090)

Organism: Danio rerio
Source: FishEnrichr library GO Biological Process GeneRIF Predicted zscore
Set type: genes predicted for the term from their co-expression with genes already linked to it

Genes (83):
zic2a, fscn1a, lhx2b, spon1b, camk1gb, irx3b, sim1a, ly86, kctd12.1, pou4f2, gabrb2a, rac3b, adcy1a, celf2, atp6v0cb, hsp70.3, zic1, slit2, nrxn2a, stmn4, galr2b, kif1b, ctnnb1, hsp90aa1.2, siah2l,
aicda, lurap1, elmo1, ndr2, prox1a, asic1a, kidins220b, fgf1a, mpi, gpr151, olfm1b, zic3, foxo6a, slit1a, npas4a, pcdh15a, gnb5b, lgr4, onecut1, olfm1a, snap25a, tcf7l2, lhx9, nod2, lingo1b,
gbp4, cers1, msi2b, clstn1, sox17, sulf2b, irx1b, znf219, apc, dkk3a, abcc5, cdk5r1b, tefa, atp6v1aa, asic1c, asic2, ifng1r, med10, ntrk2b, nr5a1a, appb, pth4, tgfbi, nsfa, flot1a,
per2, sema6a, plxna3, slc4a1b, nr4a3, LOC100149700, atp6v1b2b, atp6v1h
